# delta DNA polymerase complex

Organism: Schizosaccharomyces pombe
Source: Gene Ontology annotations
Aspect: cellular component
Evidence codes: IBA biological aspect of ancestor; IDA direct assay; IEA electronic annotation; NAS non-traceable author statement

A multimeric DNA polymerase enzyme complex which differs in composition amongst species; in humans it is a heterotetramer of four subunits of approximately 125, 50, 68 and 12kDa, while in S. cerevisiae, it has three different subunits which form a heterotrimer, and the active enzyme is a dimer of this heterotrimer. Functions in DNA replication, mismatch repair and excision repair.

Genes annotated directly (4):
- cdm1 (DNA polymerase delta subunit Cdm1): part of, IDA PMID:10671561; IDA PMID:12124382; NAS PMID:31488849; IDA PMID:9326594; 1 more
- cdc27 (DNA polymerase delta subunit Cdc27): part of, IDA PMID:10671561; IDA PMID:12124382; NAS PMID:31488849; IDA PMID:9326594; 2 more
- cdc6 (DNA-directed DNA polymerase delta Cdc6): part of, IDA PMID:10671561; IDA PMID:12124382; NAS PMID:31488849; IDA PMID:9326594; 1 more
- cdc1 (DNA-directed DNA polymerase delta subunit Cdc1): part of, IDA PMID:10671561; IDA PMID:12124382; NAS PMID:31488849; IDA PMID:9326594; 2 more

Identifier: GO:0043625
Synonyms: delta-DNA polymerase complex
Parent terms: is a DNA polymerase complex; is a nuclear protein-containing complex; part of nuclear replisome
